GO term: somatic hypermutation of immunoglobulin genes
Species: Mus musculus
Database: Gene Ontology annotations
Description: Mutations occurring somatically that result in amino acid changes in the rearranged V regions of immunoglobulins.
Identifier: GO:0016446
Synonyms: somatic hypermutation of antibody genes
Parent terms: is a somatic diversification of immune receptors via somatic mutation; is a somatic diversification of immunoglobulins
Aspect: biological process
Evidence codes: IBA biological aspect of ancestor; IDA direct assay; IEA electronic annotation; IGI genetic interaction; IMP mutant phenotype; ISO sequence orthology; ISS sequence or structural similarity

Genes annotated directly (16):
- Msh6 (mutS homolog 6): acts upstream of or within, IMP PMID:10662804; IMP PMID:15238604; IMP (occurs in lymphocyte) PMID:16618598; IMP PMID:17015724
- Mlh1 (mutL homolog 1): acts upstream of or within, IMP PMID:10092760; IMP PMID:10429667 | involved in, IBA
- Polm (polymerase (DNA directed), mu): acts upstream of or within, IMP PMID:15789338
- Ung (uracil DNA glycosylase): acts upstream of or within, IGI with Msh2 (occurs in B cell) PMID:15494304; IMP PMID:17015724
- Hmces (5-hydroxymethylcytosine (hmC) binding, ES cell specific): involved in, IDA PMID:35450882; IBA; IEA; ISO
- Rev1 (REV1, DNA directed polymerase): involved in, IDA PMID:16476771; IEA; ISO
- Polb (polymerase (DNA directed), beta): acts upstream of or within, IMP PMID:24388753
- Exo1 (exonuclease 1): acts upstream of or within, IMP PMID:14716311
- Mcm3ap (minichromosome maintenance complex component 3 associated protein): involved in, ISS; IEA; ISO
- Msh2 (mutS homolog 2): acts upstream of or within, IMP PMID:14568978; IGI with Ung (occurs in B cell) PMID:15494304; IMP PMID:9607916; IMP PMID:9697842; 1 more
- Samhd1 (SAM domain and HD domain, 1): involved in, IMP PMID:29669924
- Aicda (activation-induced cytidine deaminase): involved in, ISS; IEA; ISO
- Pms2 (PMS1 homolog2, mismatch repair system component): acts upstream of or within, IMP PMID:10429667 | involved in, IMP (occurs in spleen) PMID:9618520; IBA
- Ighd (immunoglobulin heavy constant delta): acts upstream of or within, IMP PMID:8418208
- Nuggc (nuclear GTPase, germinal center associated): acts upstream of or within, IMP PMID:22833677
- Polq (polymerase (DNA directed), theta): involved in, IMP PMID:16172387; IMP PMID:16222339; IMP PMID:16890500

Shown not to apply (2):
- Msh3 (mutS homolog 3): acts upstream of or within, IMP PMID:10662804
- Msh2 : acts upstream of or within, IMP PMID:9607915
